Organism: Schizosaccharomyces pombe
Source: PomBase single-locus phenotype annotations

Genes whose perturbation gives this phenotype (1):
- imp2 (F-BAR domain protein Imp2): imp2delta (deletion, microscopy) PMID:16772338

Phenotype: multiple actomyosin contractile rings present
A physical cellular phenotype observed in the vegetative growth phase of the life cycle in which a cell contains more than one actomyosin contractile ring.
Identifier: FYPO:0002028
Synonyms: actomyosin contractile rings present in greater numbers; multiple actomyosin contractile rings present during vegetative growth; multiple cytokinetic contractile rings present; multiple mitotic contractile rings present
Parent terms: is a abnormal actin cytoskeleton during vegetative growth
